eukaryotic initiation factor 4G binding (GO:0031370)
Homo sapiens, miEAA, GO Annotations indirect mature

microRNAs (57):
- hsa-miR-1-3p
- hsa-miR-124-3p
- hsa-miR-125a-5p
- hsa-miR-125b-5p
- hsa-miR-141-3p
- hsa-miR-145-5p
- hsa-miR-16-5p
- hsa-miR-197-3p
- hsa-miR-3187-3p
- hsa-miR-3190-3p
- hsa-miR-345-3p
- hsa-miR-34c-3p
- hsa-miR-3663-5p
- hsa-miR-3688-5p
- hsa-miR-371a-5p
- hsa-miR-371b-5p
- hsa-miR-372-5p
- hsa-miR-373-5p
- hsa-miR-4289
- hsa-miR-4302
- hsa-miR-4319
- hsa-miR-4422
- hsa-miR-4435
- hsa-miR-4438
- hsa-miR-455-3p
- hsa-miR-4701-5p
- hsa-miR-4716-5p
- hsa-miR-4732-3p
- hsa-miR-4752
- hsa-miR-4755-3p
- hsa-miR-4760-3p
- hsa-miR-4781-3p
- hsa-miR-497-5p
- hsa-miR-505-5p
- hsa-miR-5089-5p
- hsa-miR-548s
- hsa-miR-588
- hsa-miR-6077
- hsa-miR-6131
- hsa-miR-616-5p
- hsa-miR-619-5p
- hsa-miR-644a
- hsa-miR-6504-3p
- hsa-miR-6506-5p
- hsa-miR-670-5p
- hsa-miR-6790-3p
- hsa-miR-6821-3p
- hsa-miR-6833-5p
- hsa-miR-6835-3p
- hsa-miR-6843-3p
- hsa-miR-6848-3p
- hsa-miR-7-5p
- hsa-miR-7113-3p
- hsa-miR-7151-3p
- hsa-miR-769-5p
- hsa-miR-891a-3p
- hsa-miR-96-3p
